Organism: Saccharomyces cerevisiae
Source: YeastEnrichr library GO Molecular Function 2018
Set type: genes annotated to a Gene Ontology molecular function

Genes (86):
- ABF1 (DNA-binding protein ABF1)
- ADR1 (DNA-binding transcription factor ADR1)
- AFT2 (Aft2p)
- ARG81 (Arg81p)
- ARR1 (Arr1p)
- ASP1 (asparaginase ASP1)
- ASP3-1 (asparaginase ASP3-1)
- ASP3-2 (asparaginase ASP3-2)
- ASP3-3 (asparaginase ASP3-3)
- ASP3-4 (asparaginase ASP3-4)
- AZF1 (Azf1p)
- BAS1 (Bas1p)
- CAT8 (DNA-binding transcription factor CAT8)
- CBF1 (Cbf1p)
- CUP2 (Cup2p)
- CUP9 (Cup9p)
- DAL80 (Dal80p)
- ECM22 (Ecm22p)
- EUC1 (Euc1p)
- FHL1 (Fhl1p)
- FKH1 (forkhead family transcription factor FKH1)
- FZF1 (Fzf1p)
- GAL4 (galactose-responsive transcription factor GAL4)
- GAT1 (Gat1p)
- GCN4 (amino acid starvation-responsive transcription factor GCN4)
- GCR1 (transcription regulator GCR1)
- GIS1 (histone demethylase GIS1)
- GLN3 (nitrogen-responsive transcriptional regulator GLN3)
- GZF3 (Gzf3p)
- HAA1 (Haa1p)
- HAP1 (Hap1p)
- HAP2 (transcription activator HAP2)
- HAP3 (Hap3p)
- HAP5 (Hap5p)
- HMS2 (Hms2p)
- HOT1 (Hot1p)
- HSF1 (stress-responsive transcription factor HSF1)
- LAP3 (bleomycin hydrolase)
- LYS14 (Lys14p)
- MAC1 (Mac1p)
- MBP1 (transcription factor MBP1)
- MCM1 (transcription factor MCM1)
- MED8 (RNA polymerase II mediator complex subunit MED8)
- MGA1 (Mga1p)
- MIG1 (transcription factor MIG1)
- MIG2 (Mig2p)
- MIG3 (Mig3p)
- MOT3 (Mot3p)
- MSN1 (Msn1p)
- NRG1 (transcriptional regulator NRG1)
- NRG2 (Nrg2p)
- OAF1 (oleate-activated transcription factor OAF1)
- PDC2 (Pdc2p)
- PDR8 (Pdr8p)
- PHO2 (Pho2p)
- PIP2 (oleate-activated transcription factor PIP2)
- POG1 (Pog1p)
- PUT3 (Put3p)
- RDS1 (Rds1p)
- RDS2 (gluconeogenesis transcription factor RDS2)
- RFX1 (Rfx1p)
- RGT1 (Rgt1p)
- RME1 (Rme1p)
- RPN4 (stress-regulated transcription factor RPN4)
- RSC3 (Rsc3p)
- SFL1 (Sfl1p)
- SIP4 (Sip4p)
- SKN7 (kinase-regulated stress-responsive transcription factor SKN7)
- SKO1 (Sko1p)
- SPT15 (TATA-binding protein)
- SRL3 (DNA-binding protein SRL3)
- STP1 (Stp1p)
- STP2 (Stp2p)
- SUM1 (Sum1p)
- SWI4 (SBF complex DNA-binding subunit SWI4)
- SWI6 (transcriptional regulator SWI6)
- TBF1 (Tbf1p)
- TEC1 (Tec1p)
- THI2 (Thi2p)
- UGA3 (Uga3p)
- UME6 (DNA-binding transcriptional regulator UME6)
- UPC2 (Upc2p)
- XBP1 (Xbp1p)
- YAP7 (Yap7p)
- YLL054C (uncharacterized protein)
- YRR1 (Yrr1p)

Set: RNA polymerase II core promoter proximal region sequence-specific DNA binding (GO:0000978)
